Organism: Schizosaccharomyces pombe
Source: PomBase single-locus phenotype annotations

Genes whose perturbation gives this phenotype (2):
- orc2 (origin recognition complex subunit Orc2): orp2-T4A (amino_acid_mutation, Not assayed or wild type, Plasmid maintenance assay) PMID:11486016
- asp1 (inositol hexakisphosphate kinase/inositol pyrophosphate synthase): asp1(1-364) (partial_amino_acid_deletion, Overexpression, reporter gene assay) PMID:27697865

Phenotype: decreased plasmid loss
A cell phenotype observed in the vegetative growth phase of the life cycle in which plasmids are lost at a lower frequency than normal. Plasmid loss occurs when one or both daughter cells do not inherit copies of a plasmid from the mother cell, and may result from failure of plasmid replication or segregation.
Identifier: FYPO:0001311
Synonyms: decreased plasmid loss during vegetative growth; reduced plasmid loss
Parent terms: is a abnormal vegetative cell phenotype
